# 500 genes down-regulated by SARS-CoV-2 in human pancreatic organoids from GSE151803

Organism: Homo sapiens
Source: Enrichr library COVID-19 Related Gene Sets 2021
Set type: gene sets from coronavirus studies: infection signatures, host interactors and screen hits
Resource: https://maayanlab.cloud/covid19/

Genes (441):
ADCY2, OPRK1, ASXL3, MRAP2, NDNF, PDIK1L, UBR3, KMT2C, BIRC6, PTPRD, LPAR1, TMTC1, ADAMTS20, KCTD12, LRRC58, CRYBG3, MPP7, ARSJ, TMEM117, CPEB3, VPS13D, DZIP3, SACS, GPD2, SLC8A1,
ZC3HAV1L, PLCG2, PDE4D, ABCC2, CGREF1, PRSS12, HGF, DCC, RALGPS2, ZBTB38, NAPEPLD, GALNT13, TTLL6, SOX5, ADAM23, LEPR, ANKRD29, DGKG, FSIP2, ATP8A1, IL10RA, KCNN3, ZNF518A, TTR, PRPH2,
WASF3, RHOH, DUSP4, CYSLTR2, ZBTB20, FABP1, GOLGA4, VPS13A, ANPEP, NEFM, NLGN1, EML5, FXYD3, PCLO, TMOD2, USP24, PTPRT, NR4A3, ADH1A, CEP350, EPS8L3, DAB1, ST6GAL1, ZNF462, FRY,
SPTSSB, LYST, LIPC, ACBD7, SPOCK3, CPNE9, HS6ST3, TARBP1, TMED8, SESN3, PDZD2, NRXN1, KLB, AK5, ZNF507, GPR158, AKAP9, NID2, UGT8, SCAI, ADAM12, SLC7A14, CSRNP3, ATP2B1, ABCA5,
FBN2, ZBED6, MACF1, FXYD6, RNASE1, FAM20A, SLC30A4, VGLL3, SYNPR, ONECUT2, XRN1, KIAA1958, SLC18A1, MAP1B, ATP2B2, MDN1, PREX2, PCSK2, AMPH, ITGB8, MYO5A, UNC80, GAS2L3, AKR1B10, SEZ6L,
TTLL7, ARHGAP26, RET, KIT, MT1G, ST18, REV3L, ZC3H12C, SFMBT2, RAB39A, KCTD3, CSMD3, USP34, SPAG5, BHMT, SHPRH, IGFBPL1, BCKDHB, KCNMA1, PDK4, FREM2, ABCC8, UNC13B, LPGAT1, CENPF,
COL12A1, CDKL5, OPCML, MAOB, KCNC4, CDH22, FAT4, RFX3, CDH12, PTAR1, AKAP12, ATP1B2, GCG, PLCE1, KLF2, RYR2, COL21A1, PDK3, SLC44A5, KIAA0319, ENTPD3, PHLPP2, FEV, SLC9A2, PCP4,
MMRN1, NAV2, TAOK1, DPP10, NIPAL1, SCML2, CD101, VPS13C, KLF12, PLXNC1, PPARA, ARHGEF12, NBEAL1, SGCD, NPAS4, HELZ, LDB2, BRD10, ARID5B, ACADSB, CTNNA3, ASB9, BDP1, NR4A2, DPP4,
RALGAPA1, ABCC4, AGL, EEA1, APC, STAT4, RGS7, MACROD2, LPP, TUBB1, MALL, MEP1A, STC1, CLU, RAPH1, QSER1, TSGA10, CLSTN2, N4BP2, EPB41L4B, TCEA3, FAM135B, PSD3, ATXN7, INHBB,
ACVR1C, PPM1L, KIF21A, FRAS1, FGD4, RORA, DIRAS2, RAPGEF4, UTP20, LRP2, EPB41L4A, PEG10, TMEM245, TMEM131, DMXL2, RAPGEF5, NHERF4, ITPR1, CHGB, KDM1B, PAX6, CHD9, CTH, PCDH20, KCNH7,
MSS51, NEK10, DIAPH3, APOB, CACNA1A, TMEM236, SCGN, NOSTRIN, TMCC3, DENND4C, DICER1, CHRNA2, KCNA3, GCNT1, EPHX2, DOK6, TSPAN1, PHC3, NHS, LGI3, SYDE2, CORIN, LCLAT1, CPEB4, SLC12A2,
COLQ, GPR179, DUSP5, CLMP, MITF, DNAJC13, SYNE2, RPS6KA3, DCX, STOX2, LANCL3, TSPAN2, NKTR, WDR17, PHLDB2, PRLR, CDC42BPA, SYNDIG1L, LONRF2, CLOCK, DGKI, RGS6, PTGER3, ANGPTL7, THSD4,
RCBTB1, GCNT4, KCNV2, AHNAK, KY, AFF1, RAB11FIP2, DYNC2H1, ALDOC, ZNF652, AAK1, ALDH6A1, CLASP2, FHOD3, KIAA1549L, SLC30A1, FGG, GRIN3A, CACNA2D1, ASPH, NBEA, SLC18A2, LIFR, TIMP3, HEATR5B,
BLTP1, KDM7A, DIO1, PIEZO2, NEB, SLC7A8, PTGDR2, LMO7, OGT, ANXA13, DOCK9, ID4, STXBP5L, ZNF441, BPTF, ANK2, GPATCH2L, EPHX1, PRUNE2, ZDBF2, IQGAP2, HYCC2, MYSM1, PLCXD3, NR3C1,
TRPC4, DAAM1, SYNPO2, SRGAP3, PKHD1L1, ATP2B4, SPON1, EIF4E3, CEP85L, C1QL1, VWA8, RFX6, GPR50, SLC30A8, RAB11FIP1, WNK1, MEGF9, PDE2A, EPHA4, LCOR, HECW2, MTSS1, AFF2, DDX60L, VWDE,
OSBP2, NHLRC2, CHODL, MYH10, APOOL, SERPIND1, APOM, MAP3K15, NDST3, PRKCA, GCLM, CYP3A5, HS3ST5, MAP7D2, SKIC3, IAPP, OSR2, STEAP2, SLC5A3, GABBR2, SLC1A1, TRIM2, TMEM144, MYO16, TTC22,
FER1L5, GUCY1A2, TCP11L1, KAT2B, AIF1, MACC1, MYO1A, SLC9C1, TCF24, CASR, MSI2, APBA1, FNIP2, PLCB4, ANKS1B, ZNF483, NF1, C1QL3, SEMA5A, PRKCE, MOB1B, USH2A, GDPD2, ABCB4, PHACTR2,
PEAK1, KRT81, NLGN3, KAT6B, ABTB3, ESRRG, SMG1, POU2AF3, MYO9A, GPRIN3, CACNA2D2, ZKSCAN8, SLC47A1, COBLL1, TRPC7, TET1

Study: GSE151803
